Organism: Caenorhabditis elegans
Source: WormBase anatomy annotations

Genes expressed here (3):
- egl-18 (Putative transcription factor egl-18): WBPaper00004833
- elt-6 (Transcription factor elt-6): WBPaper00004833
- hcp-3 (Histone H3-like centromeric protein hcp-3): uncertain, WBPaper00005281

Structure: ABalaaaalar
embryonic cell
Identifier: WBbt:0005995
Parent terms: is a apoptotic cell; is a embryonic cell
